ZNF620 (zinc finger protein 620)
Homo sapiens, ChEA3 tissue library, colon

Content: genes co-expressed with the factor in samples of this tissue

Co-expressed genes (300):
RNFT2 PDCD6IPP2 IFT22 FAAP24 TRUB2 ZNF674 DNAL1 MAP3K15 ZC3H8 ZNF557 ZNF713 GPALPP1 CHAF1B DNTTIP2 SCAI ZNF639 ZNF791 MTO1 ZNF714 AP4S1 ZNF431 CIMIP5 SKA1 CYP3A43 MLANA
TMEM116 WDR31 ZNF426 TRIM73 NPFFR1 TRIM72 ZNF8 ZBTB8A XRCC2 CDC20B IRGQ EIF4E TMEM192 ESCO2 LYRM4 DDX19A SCD5 SAG CFAP74 THUMPD1 PDE12 SLC27A5 RAD51D RBM28 METTL8
SLC35E3 NME7 ACTR3B RPS6KL1 ZBTB8B MEIOC RP11-307A17.2 ZNF555 ADGRD2 TYRO3 HSPA4L FAM153CP PGBD4 TTL FAM227A SCLY ABRAXAS1 RPGRIP1L SFXN2 ZNF445 CFAP97D1 ACBD7 TSPAN10 RP11-586D19.1 XPNPEP3
ZNF665 ZNF26 CRX AC110926.4 ARSG GVQW1 CFAP92 SYNPO2L GOLGA6L22 RIPPLY3 ZNF766 RPS6KA5 ZNF430 RNF115 RILPL1 ZNF543 AGO3 KCNJ14 OLA1P3 RCN2 ZNF554 CTD-2521M24.4 FEM1A ZNF562 FAM228B
NRDE2 LCA5L ZNF121 SLC36A2 IMPG2 AP3B2 CYB5R5 HNRNPA1P54 DFFA MYLK3 NANOG CYP1A2 TTC7B COX18 C2orf81 PKD1L2 SLC4A5 STK3 MCF2L2 HELB PLEKHD1 USP49 GSTO2 ATP6V0A2 INTS6
ZNF793 MORN3 ST8SIA5 FBXO24 SVOP MED17 WTIP KCNG4 KCNB1 KIN ASB3 TYW5 KCNE4 ZNF382 THAP6 SSTR2 CCDC122 ZNF850 LYRM7 MAS1 CA5A ZNF527 ATXN3 LIN28A KCNA7
CACNG8 INTU ZNF670-ZNF695 KIF6 TERB1 TERF1 ZNF765 ZNF7 TAF8 CA6 PPP5D1P MMS22L P2RX5-TAX1BP3 RP11-570L14.1 ZNF843 DMC1 USP8 ZNF891 SHISA9 TMEM68 FCF1 ZNF37A LRRC37A9P CLN5 CEACAM22P
CA5B RP11-231P20.2 WDPCP TCF23 NPHP1 CSPG4P12 RPP14 GPR83 CACNA1A DENND2C ZNF283 CCDC150 NOX5 LRRC49 OR7D2 ZNF383 AACS LCLAT1 RP11-74M13.4 MOBP DHODH FAM221A KAT7 TMEM78 CYP4F8
RPAIN C12orf60 ZC3H14 FBXO48 EFHB HNRNPA1P40 ZSCAN2 ZSCAN30 HTN1 KIAA2012 SLC9A7 TMEM212 CEP89 DBT ZNF788P RP11-169L17.3 PSPN KIR3DX1 SLC47A1 MTRFR ZNF490 POLN ALDH7A1 CEP76 RAD9B
LDHAL6CP CTC-281F24.3 WHAMMP3 PSMD9 EXOSC6 CCDC30 ZNF667 STK33 ZNF726 AP006285.1 AP006285.2 GEMIN6 GALR1 CCDC125 ZFP42 TRAPPC2 AL023806.1 RP5-1000K24.2 NOL9 RBM22P2 KYNU ZNF716 ZNF621 CFAP251 ZNF99
ZNF385C GSTCD TRIM41 LRRC57 ACOXL DAND5 PDZD7 LINC02210 ADAMTSL3 DRC8 CFAP418 MORC4 DDHD1 RP11-77H9.1 SEC14L6 DNAAF1 RP11-111M22.2 YWHAQP5 C5AR2 RP11-455G16.1 ZNF37BP AS3MT MOK SRD5A1 SLC26A8
FAM161A MED28 GMEB1 CCL16 CRPPA ZNF200 SLC29A4 PDP2 RHD YIPF4 MTPAP AC111200.2 ANKRD45 KLRD1 AL354828.1 RP11-124D2.7 ZNF483 ETFBKMT ORC4 KIAA1328 CFAP107 NUDCD2 RPAP2 ICA1L ABCA13
